Organism: Caenorhabditis elegans
Source: WormEnrichr library Coexpression Predicted GO Biological Process 2018
Set type: genes predicted for the term from their co-expression with genes already linked to it

Genes (108):
- abi-1 (SH3 domain-containing protein)
- act-2 (Actin-2)
- ani-1 (Anillin-like protein 1)
- apr-1 (Adenomatous polyposis coli protein;Adenomatous polyposis coli protein-related protein 1)
- ccr-4 (poly(A)-specific ribonuclease)
- cdk-2 (Cyclin-dependent kinase 2;cyclin-dependent kinase)
- ced-3 (Cell death protein 3 subunit p17)
- ced-9 (Apoptosis regulator ced-9)
- chin-1 (Chimerin 2)
- chk-1 (Serine/threonine-protein kinase chk-1)
- cpg-1 (Chondroitin proteoglycan 1)
- crml-1 (CARMIL pleckstrin homology domain-containing protein)
- cyb-1 (G2/mitotic-specific cyclin-B1)
- cyk-4 (Rac GTPase-activating protein 1)
- daf-18 (Phosphatidylinositol 3,4,5-trisphosphate 3-phosphatase and dual-specificity protein phosphatase daf-18)
- ddx-17 (RNA helicase)
- dpy-28 (Condensin complex subunit 1)
- drsh-1 (Ribonuclease 3)
- dscc-1 (Sister chromatid cohesion protein DCC1)
- dsh-2 (DiSHevelled related)
- efl-1 (E2F/DP family winged-helix DNA-binding domain-containing protein)
- emb-5 (Suppressor of Ty 6 homolog)
- ergo-1 (Piwi domain-containing protein;Piwi-like protein ergo-1)
- fem-2 (Protein phosphatase fem-2)
- fzy-1 (WD repeat-containing protein fzy-1)
- gld-3 (Defective in germ line development protein 3)
- glp-1 (glp-1/Notch intracellular domain)
- gon-14 (HAT C-terminal dimerization domain-containing protein)
- gpd-1 (Glyceraldehyde-3-phosphate dehydrogenase 1)
- hat-1 (Histone acetyltransferase type B catalytic subunit)
- hcp-1 (HoloCentric chromosome binding Protein)
- him-1 (Structural maintenance of chromosomes protein 1)
- hrde-1 (Argonaute protein hrde-1)
- hsr-9 (Protein hsr-9)
- icp-1 (Inner centromere protein ARK-binding domain-containing protein)
- ifet-1 (Translational repressor ifet-1)
- ima-1 (Importin subunit alpha-1)
- ima-2 (Importin subunit alpha-2)
- imb-2 (Importin N-terminal domain-containing protein)
- isw-1 (Chromatin-remodeling complex ATPase chain isw-1)
- kin-4 (non-specific serine/threonine protein kinase)
- lex-1 (Tat-binding homolog 7)
- lin-35 (Retinoblastoma-like protein homolog lin-35)
- lin-54 (CRC domain-containing protein;Protein lin-54)
- marc-3 (E3 ubiquitin-protein ligase marc-3)
- mcd-1 (Modifier of cell death)
- mcm-10 (Protein MCM10 homolog)
- mcm-4 (DNA replication licensing factor mcm-4)
- mcm-7 (DNA replication licensing factor MCM7)
- meg-1 (Protein meg-1)
- meg-2 (Protein meg-2)
- mes-1 (Protein mes-1)
- mex-1 (C3H1-type domain-containing protein)
- mex-5 (Zinc finger protein mex-5)
- mlh-1 (DNA mismatch repair protein S5 domain-containing protein)
- mre-11 (Double-strand break repair protein mre-11)
- mrp-4 (Multidrug resistance-associated protein 1)
- nasp-2 (Tetratricopeptide SHNi-TPR domain-containing protein)
- nmy-2 (Myosin-11)
- npp-10 (Nuclear pore complex protein Nup98)
- npp-14 (Nuclear pore complex protein 14)
- npp-3 (Nuclear Pore complex Protein)
- npp-5 (Nuclear pore complex protein 5)
- npp-8 (Nucleoporin Nup133/Nup155-like C-terminal domain-containing protein;Nucleoporin Nup133/Nup155-like N-terminal domain-containing protein;Nucleoporin_N domain-containing protein)
- oma-2 (CCCH-type zinc finger protein oma-2)
- orc-1 (Origin recognition complex subunit 1)
- par-4 (Serine/threonine-protein kinase par-4)
- pcn-1 (Proliferating cell nuclear antigen)
- phf-10 (PHD finger protein 10;PHD-type domain-containing protein)
- pie-1 (Pharynx and intestine in excess protein 1)
- pig-1 (Maternal embryonic leucine zipper kinase)
- plk-1 (Serine/threonine-protein kinase plk-1)
- pold-1 (DNA polymerase delta catalytic subunit)
- pole-1 (DNA polymerase epsilon catalytic subunit)
- pos-1 (RNA-binding protein pos-1)
- puf-5 (Pumilio domain-containing protein 5)
- puf-6 (Pumilio domain-containing protein 6)
- rad-51 (DNA repair protein RAD51 homolog)
- rae-1 (mRNA export factor rae-1)
- ran-1 (GTP-binding nuclear protein ran-1)
- rga-3 (Rho-GAP domain-containing protein)
- rnr-1 (Ribonucleoside-diphosphate reductase large subunit)
- scc-1 (Sister chromatid cohesion protein 1)
- sep-1 (Separin homolog sep-1)
- sin-3 (Paired amphipathic helix protein sin-3)
- sinh-1 (Stress-activated map kinase-interacting protein 1 homolog)
- skp-1 (mammalian SKIP (Ski interacting protein) homolog)
- srgp-1 (Rho-GAP domain-containing protein)
- sun-1 (Sun domain-containing protein 1)
- sup-17 (Disintegrin and metalloproteinase domain-containing protein 10 homolog)
- T19H12.2 (Acidic leucine-rich nuclear phosphoprotein 32-related protein 2)
- tba-1 (Tubulin alpha chain)
- tba-2 (Tubulin alpha-2 chain)
- tim-1 (Protein timeless homolog)
- tlk-1 (Protein kinase domain-containing protein;Serine/threonine-protein kinase tousled-like 1)
- top-2 (DNA topoisomerase 2 top-2)
- uba-2 (SUMO-activating enzyme subunit uba-2)
- ubr-5 (E3 ubiquitin-protein ligase UBR5)
- ulp-2 (Ubiquitin-like protease 2;Ubiquitin-like protease family profile domain-containing protein)
- unc-40 (Netrin receptor unc-40)
- unc-71 (Disintegrin and metalloproteinase domain-containing protein unc-71)
- usip-1 (U6 snRNA-specific terminal uridylyltransferase)
- wee-1.3 (Membrane-associated tyrosine- and threonine-specific cdc2-inhibitory kinase wee-1.3)
- wve-1 (WH2 domain-containing protein;Wiskott-Aldrich syndrome protein family member)
- xpo-1 (Exportin-1 C-terminal domain-containing protein;Importin N-terminal domain-containing protein)
- zen-4 (Kinesin-like protein)
- zwl-1 (Protein zwilch homolog)
- zyg-9 (Zygote defective protein 9)

Gene list: positive regulation of meiotic chromosome separation (GO:1905134)
